Organism: Macaca mulatta
Source: Gene Ontology annotations
Aspect: biological process
Evidence codes: IBA biological aspect of ancestor; IEA electronic annotation

Genes annotated directly (1):
- FZD4 (frizzled class receptor 4): involved in, IBA; IEA

Further genes annotated to more specific terms (3):
CYP1B1, LRP5, COL4A1

GO term: retina vasculature morphogenesis in camera-type eye
The process in which the vasculature of the retina is generated and organized.
Identifier: GO:0061299
Synonyms: retinal vasculature morphogenesis
Parent terms: is a anatomical structure morphogenesis; part of retina vasculature development in camera-type eye
Child terms with annotated genes: retinal blood vessel morphogenesis (4)
